positive regulation of leukocyte migration
Macaca mulatta, Gene Ontology annotations

Any process that activates or increases the frequency, rate, or extent of leukocyte migration.

Identifier: GO:0002687
Synonyms: positive regulation of immune cell migration; positive regulation of leucocyte migration; up regulation of leukocyte migration; up-regulation of leukocyte migration; upregulation of leukocyte migration
Parent terms: is a positive regulation of immune system process; is a regulation of leukocyte migration; is a positive regulation of cell migration
Regulates: positively regulates leukocyte migration
Child terms with annotated genes: positive regulation of leukocyte chemotaxis (69); positive regulation of cellular extravasation (12); positive regulation of mononuclear cell migration (66); positive regulation of neutrophil migration (24); positive regulation of eosinophil migration (1)
Aspect: biological process
Evidence codes: IEA electronic annotation

Genes annotated directly: involved in, IEA (4):
- TNFSF18 (TNF superfamily member 18)
- NCKAP1L (NCK associated protein 1 like)
- ZP3 (zona pellucida glycoprotein 3)
- MIA3 (MIA SH3 domain ER export factor 3)

Further genes annotated to more specific terms (96):
- MMP14 (matrix metallopeptidase 14)
- CX3CL1 (C-X3-C motif chemokine ligand 1)
- LOC106995376 (CD99 antigen)
- CSF1 (colony stimulating factor 1)
- AKIRIN1 (akirin 1)
- DNM1L (dynamin 1 like)
- CCR2 (C-C motif chemokine receptor 2)
- EDN2 (endothelin 2)
- MAPK3 (mitogen-activated protein kinase 3)
- CCL19 (C-C motif chemokine ligand 19)
- OXSR1 (oxidative stress responsive kinase 1)
- A0A5F7ZLK6
- CCR7 (C-C motif chemokine receptor 7)
- LOC100427967 (galectin-9)
- LYVE1 (lymphatic vessel endothelial hyaluronan receptor 1)
- RHOA (ras homolog family member A)
- ITGB3 (integrin subunit beta 3)
- CMKLR1 (chemerin chemokine-like receptor 1)
- ASCL2 (achaete-scute family bHLH transcription factor 2)
- RAC1 (Rac family small GTPase 1)
- SERPINE1 (serpin family E member 1)
- LGMN (legumain)
- VEGFD (vascular endothelial growth factor D)
- SWAP70 (switching B cell complex subunit SWAP70)
- ADAM10 (ADAM metallopeptidase domain 10)
- CCL21 (C-C motif chemokine ligand 21)
- FADD (Fas associated via death domain)
- MAPK1 (mitogen-activated protein kinase 1)
- VEGFB (vascular endothelial growth factor B)
- APP (amyloid beta precursor protein)
- CX3CR1 (C-X3-C motif chemokine receptor 1)
- RARRES2 (retinoic acid receptor responder 2)
- EDN3 (endothelin 3)
- ADAM8 (ADAM metallopeptidase domain 8)
- CXCL10 (C-X-C motif chemokine ligand 10)
- STK39 (serine/threonine kinase 39)
- TMEM102 (transmembrane protein 102)
- MADCAM1 (mucosal vascular addressin cell adhesion molecule 1)
- VEGFA (vascular endothelial growth factor A)
- CCL7 (C-C motif chemokine ligand 7)
- CD74 (CD74 molecule)
- DOCK8 (dedicator of cytokinesis 8)
- AIF1 (allograft inflammatory factor 1)
- CREB3 (cAMP responsive element binding protein 3)
- CXCL17 (C-X-C motif chemokine ligand 17)
- WNT5A (Wnt family member 5A)
- F2RL1 (F2R like trypsin receptor 1)
- SPI1 (Spi-1 proto-oncogene)
- MCU (mitochondrial calcium uniporter)
- PERP (p53 apoptosis effector related to PMP22)
- JAM2 (junctional adhesion molecule 2)
- CCR6 (C-C motif chemokine receptor 6)
- PTN (pleiotrophin)
- THY1 (Thy-1 cell surface antigen)
- P4HB (prolyl 4-hydroxylase subunit beta)
- MOSPD2 (motile sperm domain containing 2)
- CD99 (CD99 molecule)
- PTK2B (protein tyrosine kinase 2 beta)
- TRPV4 (transient receptor potential cation channel subfamily V member 4)
- LOC106993942 (galectin-9B)
- F7 (coagulation factor VII)
- IL12A (interleukin 12A)
- PLVAP (plasmalemma vesicle associated protein)
- TNFRSF14 (TNF receptor superfamily member 14)
- LGALS3 (galectin 3)
- ABL1 (ABL proto-oncogene 1, non-receptor tyrosine kinase)
- CXCL13 (C-X-C motif chemokine ligand 13)
- ANO6 (anoctamin 6)
- GAS6 (growth arrest specific 6)
- VEGFC (vascular endothelial growth factor C)
- PYCARD (PYD and CARD domain containing)
- CCL5 (C-C motif chemokine ligand 5)
- CALR (calreticulin)
- C1QBP (complement C1q binding protein)
- FPR2 (formyl peptide receptor 2)
- AGER (advanced glycosylation end-product specific receptor)
- CCR1 (C-C motif chemokine receptor 1)
- THBS4 (thrombospondin 4)
- ICAM1 (intercellular adhesion molecule 1)
- RAC2 (Rac family small GTPase 2)
- DAPK2 (death associated protein kinase 2)
- TREM2 (triggering receptor expressed on myeloid cells 2)
- XG (Xg glycoprotein)
- CCL3 (chemokine (C-C motif) ligand 3)
- MRGPRX2 (MAS related GPR family member X2)
- ADAM17 (ADAM metallopeptidase domain 17)
- C3AR1 (complement C3a receptor 1)
- WNK1 (WNK lysine deficient protein kinase 1)
- IL23A (interleukin 23 subunit alpha)
- PGF (placental growth factor)
- CAMK1D (calcium/calmodulin dependent protein kinase ID)
- PLA2G7 (phospholipase A2 group VII)
- MSTN (myostatin)
- MDK (midkine)
- C5AR1 (complement C5a receptor 1)
- CCL1 (C-C motif chemokine ligand 1)
